Organism: Mus musculus
Source: Rat Genome Database disease ontology annotations
Evidence codes: IAGP association of genotype and phenotype; ISO sequence orthology

Genes annotated directly (1):
- Aicda (activation-induced cytidine deaminase): IAGP from MouseDO; ISO from OMIM; ISO from ClinVar PMID:11007475

Disease: immunodeficiency with hyper-IgM type 2
A hyper IgM syndrome that is characterized by normal or elevated serum IgM levels with absence of IgG, IgA, and IgE, resulting in a profound susceptibility to bacterial infections that has material basis in homozygous or compound heterozygous mutation in the AICDA gene on chromosome 12p13.
Identifier: DOID:0060758
Synonyms: activation-induced cytidine deaminase deficiency; AID deficiency; HIGM2; HIGM2 syndrome; hyper IgM immunodeficiency syndrome type 2; hyper IgM syndrome 2
Parent terms: is a autosomal recessive disease; is a hyper IgM syndrome; is a Hypergammaglobulinemia
